DOT1L (DOT1 like histone lysine methyltransferase)
Homo sapiens, TransmiR v3, ChIP-seq

Level 1: binding at a predicted promoter (179):
hsa-mir-550a-2, hsa-mir-7-2, hsa-mir-6764, hsa-mir-4710, hsa-mir-5047, hsa-mir-5684, hsa-mir-4300, hsa-mir-5696, hsa-mir-6516, hsa-mir-4753, hsa-let-7a-3, hsa-mir-15b, hsa-mir-663a, hsa-mir-1244-2, hsa-mir-1302-10, hsa-mir-3671, hsa-mir-1302-2, hsa-mir-3188, hsa-mir-3913-2, hsa-mir-27a, hsa-mir-644a, hsa-mir-3198-2, hsa-mir-20a, hsa-mir-4746, hsa-mir-10399,
hsa-mir-26a-2, hsa-mir-3153, hsa-mir-7976, hsa-mir-3912, hsa-mir-3187, hsa-mir-1304, hsa-mir-6719, hsa-mir-425, hsa-mir-6511a-2, hsa-mir-10396b, hsa-mir-10394, hsa-mir-17, hsa-mir-6501, hsa-mir-1234, hsa-mir-4720, hsa-mir-4763, hsa-mir-12116, hsa-mir-7845, hsa-mir-16-2, hsa-mir-3648-2, hsa-mir-23a, hsa-mir-8078, hsa-mir-7-1, hsa-mir-3605, hsa-mir-548aq,
hsa-mir-3620, hsa-mir-4669, hsa-let-7d, hsa-mir-1281, hsa-mir-5087, hsa-mir-4754, hsa-mir-492, hsa-mir-3190, hsa-mir-10392, hsa-mir-1976, hsa-mir-9898, hsa-let-7b, hsa-let-7a-1, hsa-mir-24-2, hsa-mir-3675, hsa-mir-10396a, hsa-mir-124-3, hsa-mir-7705, hsa-mir-760, hsa-mir-21, hsa-mir-4520-1, hsa-mir-4530, hsa-mir-744, hsa-mir-3978, hsa-mir-4648,
hsa-mir-3678, hsa-mir-612, hsa-mir-6071, hsa-mir-4477b, hsa-mir-4420, hsa-mir-6090, hsa-mir-375, hsa-mir-6724-3, hsa-mir-6511a-1, hsa-mir-6859-2, hsa-mir-3613, hsa-mir-1302-9, hsa-mir-223, hsa-mir-330, hsa-mir-10401, hsa-mir-196b, hsa-let-7f-1, hsa-mir-1282, hsa-mir-3064, hsa-mir-4434, hsa-mir-4477a, hsa-mir-4515, hsa-mir-4638, hsa-mir-12132, hsa-mir-5093,
hsa-mir-551b, hsa-mir-632, hsa-mir-4658, hsa-mir-26b, hsa-mir-19b-1, hsa-mir-10395, hsa-mir-3180-2, hsa-mir-4425, hsa-mir-6825, hsa-mir-6129, hsa-mir-16-1, hsa-mir-12136, hsa-mir-5188, hsa-mir-4672, hsa-mir-5581, hsa-mir-548ar, hsa-mir-3677, hsa-mir-3648-1, hsa-mir-940, hsa-mir-652, hsa-mir-6770-2, hsa-mir-92a-1, hsa-mir-4745, hsa-mir-3139, hsa-mir-548d-1,
hsa-mir-1180, hsa-mir-4742, hsa-mir-6724-2, hsa-mir-10522, hsa-mir-6724-4, hsa-mir-630, hsa-mir-548t, hsa-mir-34a, hsa-mir-3610, hsa-mir-3619, hsa-mir-19a, hsa-mir-6796, hsa-mir-186, hsa-mir-15a, hsa-mir-1229, hsa-mir-4657, hsa-mir-1538, hsa-mir-3680-2, hsa-mir-2355, hsa-mir-3658, hsa-mir-9903, hsa-mir-18a, hsa-mir-3180-1, hsa-mir-6807, hsa-mir-10397,
hsa-mir-4444-1, hsa-mir-613, hsa-mir-4692, hsa-mir-6889, hsa-mir-1825, hsa-mir-8089, hsa-mir-7111, hsa-mir-582, hsa-mir-1248, hsa-mir-1302-3, hsa-mir-642b, hsa-mir-6821, hsa-mir-3652, hsa-mir-101-1, hsa-mir-6728, hsa-mir-1244-1, hsa-mir-1179, hsa-mir-3661, hsa-mir-191, hsa-mir-3913-1, hsa-mir-12122, hsa-mir-555, hsa-mir-6724-1, hsa-mir-6770-1, hsa-mir-3666,
hsa-mir-1843, hsa-mir-3128, hsa-mir-5693, hsa-mir-6819

Level 2: binding at a promoter supported by high-throughput data (119):
hsa-mir-3960 hsa-mir-6515 hsa-mir-324 hsa-mir-6772 hsa-mir-620 hsa-mir-6862-2 hsa-mir-1292 hsa-mir-591 hsa-mir-6849 hsa-mir-4639 hsa-mir-624 hsa-mir-30c-1 hsa-mir-5000 hsa-mir-1303 hsa-mir-586 hsa-mir-937 hsa-mir-5088 hsa-mir-93 hsa-mir-3922 hsa-mir-4448 hsa-mir-939 hsa-mir-1273a hsa-mir-7156 hsa-mir-6816 hsa-mir-4499
hsa-mir-590 hsa-mir-581 hsa-mir-6832 hsa-mir-5096 hsa-mir-6775 hsa-mir-6797 hsa-mir-151a hsa-mir-4647 hsa-mir-1231 hsa-mir-1255b-2 hsa-mir-378d-2 hsa-mir-6859-1 hsa-mir-6864 hsa-mir-3940 hsa-mir-6862-1 hsa-mir-4498 hsa-mir-4755 hsa-mir-486-1 hsa-mir-6859-3 hsa-mir-3121 hsa-mir-4655 hsa-mir-3150a hsa-mir-3173 hsa-mir-6847 hsa-mir-30e
hsa-mir-3609 hsa-mir-6508 hsa-mir-29c hsa-mir-4459 hsa-mir-29b-2 hsa-mir-7704 hsa-mir-6874 hsa-mir-6865 hsa-mir-25 hsa-mir-4482 hsa-mir-3116-1 hsa-mir-607 hsa-mir-5006 hsa-mir-491 hsa-mir-135b hsa-mir-3137 hsa-mir-550a-1 hsa-mir-3191 hsa-mir-10b hsa-mir-4644 hsa-mir-558 hsa-mir-636 hsa-mir-6738 hsa-mir-762 hsa-mir-142
hsa-mir-634 hsa-mir-6748 hsa-mir-579 hsa-mir-155 hsa-mir-3941 hsa-mir-4458 hsa-mir-106b hsa-mir-3655 hsa-mir-637 hsa-mir-887 hsa-mir-4511 hsa-mir-1539 hsa-mir-4804 hsa-mir-30c-2 hsa-mir-32 hsa-mir-6739 hsa-mir-6828 hsa-mir-6875 hsa-mir-4512 hsa-mir-4723 hsa-mir-1302-11 hsa-mir-5191 hsa-mir-5588 hsa-mir-4503 hsa-mir-6835
hsa-mir-4485 hsa-mir-6774 hsa-mir-1469 hsa-mir-22 hsa-mir-6850 hsa-mir-6844 hsa-mir-30d hsa-mir-30b hsa-mir-1296 hsa-mir-4779 hsa-mir-1285-1 hsa-mir-107 hsa-mir-2861 hsa-mir-30a hsa-mir-6514 hsa-mir-6740 hsa-mir-4422 hsa-mir-1301 hsa-mir-3657
